microRNA set: RHOBTB1
Species: Homo sapiens
Database: miEAA, miRTarBase mature

microRNAs (3):
- hsa-miR-26a-5p
- hsa-miR-31-5p
- hsa-miR-335-5p
